GO term: oligopeptide transport
Species: Drosophila melanogaster
Database: Gene Ontology annotations
Description: The directed movement of oligopeptides into, out of or within a cell, or between cells, by means of some agent such as a transporter or pore. Oligopeptides are molecules that contain a small number (2 to 20) of amino-acid residues connected by peptide linkages.
Identifier: GO:0006857
Parent terms: is a peptide transport; is a nitrogen compound transport
Child terms with annotated genes: oligopeptide transmembrane transport (7); dipeptide transport (3); tripeptide transport (3)
Aspect: biological process
Evidence codes: IDA direct assay; IEA electronic annotation

Genes annotated directly (3):
- CG2930 (uncharacterized protein): involved in, IEA
- CG9444 (uncharacterized protein): involved in, IEA
- yin (yin): involved in, IDA PMID:9730971; IEA

Further genes annotated to more specific terms (4):
CG2616, CG3156, Shawn, Tyler
